microRNA set: GO0042733 embryonic digit morphogenesis
Species: Mus musculus
Database: miEAA, miRWalk GO mature

microRNAs (23):
- mmu-miR-30e-5p
- mmu-miR-136-5p
- mmu-miR-137-3p
- mmu-miR-340-5p
- mmu-miR-17-5p
- mmu-miR-153-3p
- mmu-miR-26a-5p
- mmu-miR-24-3p
- mmu-miR-758-3p
- mmu-miR-181a-5p
- mmu-miR-124-3p
- mmu-miR-20a-5p
- mmu-miR-106b-5p
- mmu-let-7c-5p
- mmu-miR-425-5p
- mmu-let-7b-5p
- mmu-miR-363-3p
- mmu-miR-15a-5p
- mmu-miR-122-5p
- mmu-miR-324-3p
- mmu-miR-9-5p
- mmu-miR-200a-3p
- mmu-miR-1a-3p
